Organism: Rattus norvegicus
Source: Rat Genome Database disease ontology annotations
Evidence codes: IEP expression pattern

Genes annotated directly (1):
- Aqp4 (aquaporin 4): IEP PMID:24282821

Disease: Diffuse Axonal Injury
A relatively common sequela of blunt head injury, characterized by a global disruption of axons throughout the brain. Associated clinical features may include NEUROBEHAVIORAL MANIFESTATIONS; PERSISTENT VEGETATIVE STATE; DEMENTIA; and other disorders.
Identifier: DOID:9000489
Synonyms: DAI (Diffuse Axonal Injury); Diffuse Axonal Injuries
Parent terms: is a Diffuse Brain Injuries
